# autosomal dominant craniodiaphyseal dysplasia

Organism: Homo sapiens
Source: Alliance of Genome Resources disease annotations
Evidence codes: IAGP association of genotype and phenotype

A craniodiaphyseal dysplasia that has material basis in heterozygous mutation in the SOST gene on chromosome 17q21.

Associated genes (1):
- SOST (sclerostin): implicated, IAGP

Identifier: DOID:0080807
Synonyms: CDD
Parent terms: is a autosomal dominant disease; is a craniodiaphyseal dysplasia
